# N6-methyladenosine-containing RNA reader activity

Organism: Drosophila melanogaster
Source: Gene Ontology annotations
Aspect: molecular function
Evidence codes: IBA biological aspect of ancestor; IDA direct assay

A protein adaptor that recognizes and binds an RNA molecule modified by N6-methyladenosine (m6A), a modification present at internal sites of mRNAs and some non-coding RNAs.

Genes annotated directly (3):
- Ythdc1 (YTH domain containing 1): enables, IDA PMID:27919077; IDA PMID:28675155; IBA
- Fmr1 (Fragile X messenger ribonucleoprotein 1): enables, IDA PMID:33428246; IDA PMID:35165263
- Ythdf (YTH N6-methyladenosine RNA binding protein): enables, IDA PMID:28675155; IDA PMID:33428246; IBA

Identifier: GO:1990247
Parent terms: is a protein-RNA adaptor activity
